Organism: Homo sapiens
Source: miEAA, GO Annotations indirect mature

microRNAs (415):
hsa-let-7a-3p, hsa-let-7a-5p, hsa-let-7b-3p, hsa-let-7b-5p, hsa-let-7c-5p, hsa-let-7d-5p, hsa-let-7e-5p, hsa-let-7f-1-3p, hsa-let-7f-5p, hsa-let-7g-5p, hsa-let-7i-5p, hsa-miR-101-5p, hsa-miR-106b-5p, hsa-miR-10a-5p, hsa-miR-1184, hsa-miR-1200, hsa-miR-1205, hsa-miR-122-5p, hsa-miR-1236-3p, hsa-miR-124-3p, hsa-miR-1245a, hsa-miR-1252-5p, hsa-miR-125b-2-3p, hsa-miR-125b-5p, hsa-miR-127-3p,
hsa-miR-127-5p, hsa-miR-1273h-5p, hsa-miR-1278, hsa-miR-1281, hsa-miR-1285-5p, hsa-miR-129-5p, hsa-miR-1294, hsa-miR-1304-3p, hsa-miR-130a-3p, hsa-miR-130b-3p, hsa-miR-130b-5p, hsa-miR-1343-3p, hsa-miR-142-3p, hsa-miR-143-5p, hsa-miR-1468-3p, hsa-miR-149-3p, hsa-miR-149-5p, hsa-miR-150-5p, hsa-miR-155-3p, hsa-miR-155-5p, hsa-miR-15a-5p, hsa-miR-15b-5p, hsa-miR-16-2-3p, hsa-miR-16-5p, hsa-miR-17-3p,
hsa-miR-17-5p, hsa-miR-181b-5p, hsa-miR-186-5p, hsa-miR-188-5p, hsa-miR-18a-3p, hsa-miR-18a-5p, hsa-miR-18b-5p, hsa-miR-1909-5p, hsa-miR-1913, hsa-miR-192-5p, hsa-miR-193b-3p, hsa-miR-195-3p, hsa-miR-195-5p, hsa-miR-196a-3p, hsa-miR-197-3p, hsa-miR-197-5p, hsa-miR-1976, hsa-miR-19a-3p, hsa-miR-19b-3p, hsa-miR-200b-3p, hsa-miR-200c-3p, hsa-miR-202-3p, hsa-miR-203b-3p, hsa-miR-204-5p, hsa-miR-208a-5p,
hsa-miR-208b-5p, hsa-miR-20a-5p, hsa-miR-20b-5p, hsa-miR-21-5p, hsa-miR-211-5p, hsa-miR-2116-5p, hsa-miR-212-5p, hsa-miR-215-5p, hsa-miR-216a-5p, hsa-miR-218-5p, hsa-miR-22-5p, hsa-miR-221-3p, hsa-miR-221-5p, hsa-miR-222-3p, hsa-miR-222-5p, hsa-miR-2355-5p, hsa-miR-23a-5p, hsa-miR-23b-5p, hsa-miR-2467-3p, hsa-miR-2681-5p, hsa-miR-26a-1-3p, hsa-miR-26a-2-3p, hsa-miR-26a-5p, hsa-miR-26b-5p, hsa-miR-27a-3p,
hsa-miR-27b-3p, hsa-miR-296-3p, hsa-miR-29a-3p, hsa-miR-29b-3p, hsa-miR-29c-3p, hsa-miR-300, hsa-miR-301a-3p, hsa-miR-301b-3p, hsa-miR-302a-3p, hsa-miR-302b-3p, hsa-miR-302b-5p, hsa-miR-302c-3p, hsa-miR-302d-3p, hsa-miR-302d-5p, hsa-miR-302e, hsa-miR-3065-5p, hsa-miR-3074-5p, hsa-miR-30a-5p, hsa-miR-30b-3p, hsa-miR-30b-5p, hsa-miR-30c-1-3p, hsa-miR-30c-2-3p, hsa-miR-30c-5p, hsa-miR-30d-5p, hsa-miR-30e-5p,
hsa-miR-3121-3p, hsa-miR-3124-3p, hsa-miR-3128, hsa-miR-3132, hsa-miR-3133, hsa-miR-3135b, hsa-miR-3140-3p, hsa-miR-3156-5p, hsa-miR-3158-5p, hsa-miR-3159, hsa-miR-3160-5p, hsa-miR-3185, hsa-miR-3199, hsa-miR-32-5p, hsa-miR-320a-3p, hsa-miR-320b, hsa-miR-320c, hsa-miR-320d, hsa-miR-324-3p, hsa-miR-329-3p, hsa-miR-329-5p, hsa-miR-331-3p, hsa-miR-335-3p, hsa-miR-335-5p, hsa-miR-338-5p,
hsa-miR-34a-3p, hsa-miR-34a-5p, hsa-miR-34b-3p, hsa-miR-34c-5p, hsa-miR-3606-3p, hsa-miR-3617-5p, hsa-miR-362-3p, hsa-miR-3622a-3p, hsa-miR-3622b-3p, hsa-miR-3652, hsa-miR-365a-5p, hsa-miR-365b-5p, hsa-miR-3660, hsa-miR-3663-5p, hsa-miR-3666, hsa-miR-3667-3p, hsa-miR-3670, hsa-miR-3678-3p, hsa-miR-3679-3p, hsa-miR-3685, hsa-miR-3689a-3p, hsa-miR-3689b-3p, hsa-miR-3689c, hsa-miR-372-3p, hsa-miR-373-3p,
hsa-miR-374a-5p, hsa-miR-374b-5p, hsa-miR-375-3p, hsa-miR-376c-3p, hsa-miR-377-5p, hsa-miR-378a-3p, hsa-miR-378a-5p, hsa-miR-378c, hsa-miR-381-3p, hsa-miR-383-3p, hsa-miR-384, hsa-miR-3922-5p, hsa-miR-3927-5p, hsa-miR-3928-5p, hsa-miR-3929, hsa-miR-3941, hsa-miR-3974, hsa-miR-3976, hsa-miR-412-3p, hsa-miR-424-5p, hsa-miR-4255, hsa-miR-4268, hsa-miR-4273, hsa-miR-4279, hsa-miR-4282,
hsa-miR-4286, hsa-miR-429, hsa-miR-4295, hsa-miR-4312, hsa-miR-4315, hsa-miR-4316, hsa-miR-4422, hsa-miR-4425, hsa-miR-4429, hsa-miR-4430, hsa-miR-4448, hsa-miR-4458, hsa-miR-4464, hsa-miR-4476, hsa-miR-4478, hsa-miR-4481, hsa-miR-449a, hsa-miR-449b-3p, hsa-miR-449b-5p, hsa-miR-4500, hsa-miR-452-3p, hsa-miR-4524a-5p, hsa-miR-4524b-5p, hsa-miR-4526, hsa-miR-4528,
hsa-miR-4539, hsa-miR-454-3p, hsa-miR-4634, hsa-miR-4635, hsa-miR-4650-3p, hsa-miR-4654, hsa-miR-4659a-3p, hsa-miR-4659b-3p, hsa-miR-466, hsa-miR-4666a-3p, hsa-miR-4671-3p, hsa-miR-4672, hsa-miR-4677-5p, hsa-miR-4680-5p, hsa-miR-4691-3p, hsa-miR-4696, hsa-miR-4707-3p, hsa-miR-4708-3p, hsa-miR-4714-3p, hsa-miR-4719, hsa-miR-4722-3p, hsa-miR-4724-3p, hsa-miR-4724-5p, hsa-miR-4728-5p, hsa-miR-4733-3p,
hsa-miR-4735-3p, hsa-miR-4745-5p, hsa-miR-4748, hsa-miR-4757-5p, hsa-miR-4762-3p, hsa-miR-4764-5p, hsa-miR-4769-5p, hsa-miR-4772-3p, hsa-miR-4775, hsa-miR-4777-3p, hsa-miR-4778-5p, hsa-miR-4795-3p, hsa-miR-484, hsa-miR-485-5p, hsa-miR-497-5p, hsa-miR-5003-3p, hsa-miR-500b-3p, hsa-miR-503-5p, hsa-miR-504-3p, hsa-miR-505-3p, hsa-miR-5087, hsa-miR-511-5p, hsa-miR-512-3p, hsa-miR-513a-3p, hsa-miR-513b-5p,
hsa-miR-513c-3p, hsa-miR-5187-5p, hsa-miR-5196-3p, hsa-miR-519a-3p, hsa-miR-519b-3p, hsa-miR-519c-3p, hsa-miR-519d-3p, hsa-miR-520a-3p, hsa-miR-520b-3p, hsa-miR-520c-3p, hsa-miR-520d-3p, hsa-miR-520e-3p, hsa-miR-539-5p, hsa-miR-541-5p, hsa-miR-544a, hsa-miR-548ad-3p, hsa-miR-548aj-5p, hsa-miR-548au-3p, hsa-miR-548aw, hsa-miR-548f-5p, hsa-miR-548g-5p, hsa-miR-548l, hsa-miR-548n, hsa-miR-548u, hsa-miR-548x-5p,
hsa-miR-5571-3p, hsa-miR-5693, hsa-miR-5694, hsa-miR-5696, hsa-miR-5698, hsa-miR-570-3p, hsa-miR-5700, hsa-miR-579-3p, hsa-miR-590-3p, hsa-miR-603, hsa-miR-605-5p, hsa-miR-6086, hsa-miR-610, hsa-miR-6131, hsa-miR-615-3p, hsa-miR-619-3p, hsa-miR-640, hsa-miR-641, hsa-miR-646, hsa-miR-648, hsa-miR-6499-3p, hsa-miR-6507-5p, hsa-miR-6513-3p, hsa-miR-652-3p, hsa-miR-653-3p,
hsa-miR-655-5p, hsa-miR-660-3p, hsa-miR-664b-3p, hsa-miR-665, hsa-miR-6727-3p, hsa-miR-6728-5p, hsa-miR-6729-3p, hsa-miR-6739-3p, hsa-miR-6742-3p, hsa-miR-6744-3p, hsa-miR-6747-3p, hsa-miR-6749-3p, hsa-miR-6754-3p, hsa-miR-6755-5p, hsa-miR-6758-5p, hsa-miR-6759-3p, hsa-miR-676-5p, hsa-miR-6771-3p, hsa-miR-6772-3p, hsa-miR-6778-3p, hsa-miR-6779-5p, hsa-miR-6780a-5p, hsa-miR-6783-3p, hsa-miR-6785-5p, hsa-miR-6788-5p,
hsa-miR-6790-3p, hsa-miR-6791-3p, hsa-miR-6794-3p, hsa-miR-6799-5p, hsa-miR-6800-3p, hsa-miR-6806-3p, hsa-miR-6821-3p, hsa-miR-6829-3p, hsa-miR-6830-3p, hsa-miR-6832-3p, hsa-miR-6835-3p, hsa-miR-6837-3p, hsa-miR-6838-5p, hsa-miR-6852-5p, hsa-miR-6854-5p, hsa-miR-6856-5p, hsa-miR-6866-3p, hsa-miR-6868-5p, hsa-miR-6871-5p, hsa-miR-6876-5p, hsa-miR-6878-3p, hsa-miR-6879-3p, hsa-miR-6882-5p, hsa-miR-6883-5p, hsa-miR-6884-5p,
hsa-miR-6885-3p, hsa-miR-6888-5p, hsa-miR-6890-3p, hsa-miR-7-1-3p, hsa-miR-7-2-3p, hsa-miR-7106-5p, hsa-miR-7152-5p, hsa-miR-7156-3p, hsa-miR-7156-5p, hsa-miR-7158-3p, hsa-miR-7160-5p, hsa-miR-7161-5p, hsa-miR-7162-3p, hsa-miR-758-3p, hsa-miR-759, hsa-miR-7843-3p, hsa-miR-7851-3p, hsa-miR-7975, hsa-miR-8052, hsa-miR-8055, hsa-miR-8073, hsa-miR-8079, hsa-miR-8080, hsa-miR-8485, hsa-miR-873-5p,
hsa-miR-877-5p, hsa-miR-887-5p, hsa-miR-888-3p, hsa-miR-891a-3p, hsa-miR-892b, hsa-miR-892c-5p, hsa-miR-9-3p, hsa-miR-92a-3p, hsa-miR-92b-3p, hsa-miR-93-3p, hsa-miR-93-5p, hsa-miR-939-3p, hsa-miR-98-3p, hsa-miR-98-5p, hsa-miR-99a-5p

microRNA set: COPII-coated vesicle cargo loading (GO:0090110)
